eye morphogenesis
Xenopus laevis, Gene Ontology annotations

The process in which the anatomical structures of the eye are generated and organized.

Identifier: GO:0048592
Parent terms: is a sensory organ morphogenesis; part of eye development
Child terms with annotated genes: eye photoreceptor cell differentiation (5); embryonic eye morphogenesis (3); camera-type eye morphogenesis (12)
Aspect: biological process
Evidence codes: IEA electronic annotation

Genes annotated directly (3):
- celsr2.L (cadherin EGF LAG seven-pass G-type receptor 2 L homeolog): acts upstream of or within, IEA
- dll1.S (delta-like 1 S homeolog): acts upstream of or within, IEA
- dll1.L (delta-like 1 L homeolog): acts upstream of or within, IEA

Further genes annotated to more specific terms (16):
- agtpbp1.L (ATP/GTP binding carboxypeptidase 1 L homeolog)
- crx.L (cone-rod homeobox L homeolog)
- crx.S (cone-rod homeobox S homeolog)
- ctnnb1.S (catenin beta 1 S homeolog)
- edil3.L (EGF like repeats and discoidin domains 3 L homeolog)
- foxn4.S (forkhead box N4 S homeolog)
- hes2.L (hes family bHLH transcription factor 2 L homeolog)
- ift122.L (intraflagellar transport 122 L homeolog)
- lhx1.L (LIM homeobox 1 L homeolog)
- nde1.S (nudE neurodevelopment protein 1 S homeolog)
- phactr4.L (phosphatase and actin regulator 4 L homeolog)
- phactr4.S (phosphatase and actin regulator 4 S homeolog)
- prox1.L (prospero homeobox 1 L homeolog)
- stat3.L (signal transducer and activator of transcription 3 gene 1 L homeolog)
- tdrd7.L (tudor domain containing 7 L homeolog)
- vsx1.L (visual system homeobox 1 L homeolog)
